TG(22:5(4Z,7Z,10Z,13Z,16Z)/20:5(5Z,8Z,11Z,14Z,17Z)/20:4(8Z,11Z,14Z,17Z))
Homo sapiens, Harmonizome dataset HMDB Metabolites of Enzymes

Link: http://www.hmdb.ca/metabolites/HMDB55120
Set type: metabolite
Association: protein-metabolite associations by manual literature curation
Measurement: association by literature curation

Genes (34):
- APOA1 (apolipoprotein A1)
- APOA4 (apolipoprotein A4)
- APOA5 (apolipoprotein A5)
- APOB (apolipoprotein B)
- APOC3 (apolipoprotein C3)
- APOE (apolipoprotein E)
- CD36 (CD36 molecule (CD36 blood group))
- CEL (carboxyl ester lipase)
- CES1 (carboxylesterase 1)
- CETP (cholesteryl ester transfer protein)
- CPT1A (carnitine palmitoyltransferase 1A)
- CPT1B (carnitine palmitoyltransferase 1B)
- CPT2 (carnitine palmitoyltransferase 2)
- DGAT1 (diacylglycerol O-acyltransferase 1)
- DGAT2 (diacylglycerol O-acyltransferase 2)
- LIPA (lipase A, lysosomal acid type)
- LIPC (lipase C, hepatic type)
- LIPE (lipase E, hormone sensitive type)
- LIPF (lipase F, gastric type)
- LIPG (lipase G, endothelial type)
- LPL (lipoprotein lipase)
- MGLL (monoglyceride lipase)
- MOGAT1 (monoacylglycerol O-acyltransferase 1)
- MOGAT2 (monoacylglycerol O-acyltransferase 2)
- MOGAT3 (monoacylglycerol O-acyltransferase 3)
- MTTP (microsomal triglyceride transfer protein)
- P4HB (prolyl 4-hydroxylase subunit beta)
- PLB1 (phospholipase B1)
- PNLIP (pancreatic lipase)
- PNLIPRP1 (pancreatic lipase related protein 1)
- PNLIPRP2 (pancreatic lipase related protein 2 (gene/pseudogene))
- PNPLA3 (patatin like domain 3, 1-acylglycerol-3-phosphate O-acyltransferase)
- PNPLA4 (patatin like domain 4, phospholipase and triacylglycerol lipase)
- SLC27A1 (solute carrier family 27 member 1)
